# RP11-276H19.1

Organism: Homo sapiens
Source: miEAA, NPInter mature

microRNAs (9):
- hsa-miR-423-5p
- hsa-miR-34a-3p
- hsa-miR-449a
- hsa-miR-5688
- hsa-miR-449b-3p
- hsa-miR-495-3p
- hsa-miR-34c-5p
- hsa-miR-615-3p
- hsa-miR-3184-3p
